Organism: Mus musculus
Source: Gene Ontology annotations
Aspect: biological process
Evidence codes: IEA electronic annotation

Genes annotated directly (1):
- Mthfd1l (methylenetetrahydrofolate dehydrogenase (NADP+ dependent) 1-like): involved in, IEA

Further genes annotated to more specific terms (258):
Ndufab1, Fabp1, Rbp1, Nr1h3, Alox12, Fasn, Ptges3l, Elovl4, Ptgds, Aldh1a2, Cyp4a31, Shmt1, Gamt, Acox1, Mtrr, Akr1d1, Aldh1a3, Pla2g10, Klhl25, Abcc1, Ugdh, Hpgds, Hsd17b10, Mgst2, Gpt2,
Htt, Oxsm, Decr2, Cyp4a10, Star, Acsl1, Gne, Hnf1a, Ptgs2, Ptgs1, Aldh1a7, Cth, Lpl, Cyp2c54, Alox5ap, Acsbg1, Ggt5, Pah, Alox5, Cd74, Gad2, Mthfd1, Olah, Ubr4, Sardh,
Dao, Cyp7b1, Pfkfb2, Lipg, Prg3, Hacd3, Acsbg2, Gsto1, Psph, Abcd1, Lipt2, Elovl3, Cyp8b1, Ggt1, Alox8, Sphk1, Sds, Elovl7, Mcat, Per2, Noxred1, Plp1, Gstp2, Cyp2c69, Elovl1,
Pycr3, Acot8, Acsf3, Prxl2b, Tbxas1, Otc, Folh1, Amacr, Myo5a, Cyp2c65, Elovl6, Rgn, Gls, Lias, Abat, Kat2b, Elovl5, Gabrb3, Aspa, Phgdh, Pck2, Dpyd, Gatm, Cacna1a, Cyp2c66,
Daglb, Acss1, Asns, Qki, Pfkfb1, Gstp1, Acly, Haao, Acot7, Ass1, Rdh10, Slc27a2, Cbs, Cyp4a12b, Pcbd2, Ptges2, Alox15, Psat1, Nags, Aldh8a1, Hao1, Mif, Gstm1, Fads1, Cyp2c23,
Hoga1, Acss2, Cyp4a32, Scp2, Ehhadh, Aldh1a1, Acsl4, Mtr, Sephs2, Hacd2, Agxt2, Fcer1a, Nit2, Abhd2, Upb1, Cyp7a1, Sirt2, Pecr, Ptges3, Hacd1, Dhrs3, Cyp2c68, Pla2g4a, Gstm7, Uros,
Cyp4a12a, Aloxe3, Bcat2, Ltc4s, Errfi1, Cyp2c40, Cad, Nans, Gstm4, Hsd17b4, Gad1, Pex2, Elovl2, Acaa1b, Rdh9, Tecrl, Acacb, Ptgis, Mthfr, Mthfd2, Cyp39a1, Sigmar1, Acsm4, Acaca, Got2,
Pcbd1, Gulo, Armc5, Abhd3, Lta4h, Mlycd, Got1, Kmo, Pycr2, Pla2g1b, Fads2, Scd1, Dhrs9, Oat, Acsm3, Pnlip, Camp, Fads2b, Mgst3, Ido1, Bhmt2, Hsd17b8, Pklr, Kyat3, Lipc,
Abcd3, Cthrc1, Acsl3, Cyp27a1, Pycr1, Pnliprp2, Aox1, Fads3, Cyp4a30b, Tmem135, Dpys, Gstp3, Gstm2, Acsm5, Acox2, Pla2g5, Scd2, Pla2g4f, Aldh18a1, Ptges, Asah2, Srr, Agxt, Scd4, Alox12b,
Acaa1a, Nanp, Asl, Cbr4, Bhmt, Abcd2, Park7, Acsm2, Baat, Cyp1a1, Sephs1, Glul, Cyp4a29, Me3, Ighe, Slc27a5, Cyp2c67, Sco1, Hsd17b12, Got1l1, Tecr, Shmt2, Cyp4a14, Pnpla8, Rdh16,
Hacd4, Pnliprp1, Acsm1, Akr1a1, Kynu, Carns1, Scd3, Syk

GO term: carboxylic acid biosynthetic process
The chemical reactions and pathways resulting in the formation of carboxylic acids, any organic acid containing one or more carboxyl (-COOH) groups.
Identifier: GO:0046394
Synonyms: carboxylic acid anabolism; carboxylic acid biosynthesis; carboxylic acid formation; carboxylic acid synthesis
Parent terms: is a carboxylic acid metabolic process; is a small molecule biosynthetic process
Child terms with annotated genes: sulfur amino acid biosynthetic process (11); UDP-glucuronate biosynthetic process (1); alanine biosynthetic process (1); uroporphyrinogen III biosynthetic process (1); serine family amino acid biosynthetic process (12); aromatic amino acid biosynthetic process (3); branched-chain amino acid biosynthetic process (1); L-ascorbic acid biosynthetic process (4); carnosine biosynthetic process (1); dicarboxylic acid biosynthetic process (11); N-acetylneuraminate biosynthetic process (3); icosanoid biosynthetic process (52); monocarboxylic acid biosynthetic process (166); proteinogenic amino acid biosynthetic process (44); non-proteinogenic amino acid biosynthetic process (12)
